Disease: oculopharyngodistal myopathy 1
Species: Xenopus laevis
Database: Alliance of Genome Resources disease annotations
Description: An oculopharyngodistal myopathy that is characterized by adult-onset ptosis, external ophthalmoplegia, facial muscle weakness, distal limb muscle weakness and atrophy, and pharyngeal involvement, resulting in dysphagia and dysarthria, and that has material basis in heterozygous trinucleotide repeat expansion (CGG) in the 5-prime untranslated region of the LRP12 gene on chromosome 8q22.
Identifier: DOID:0081297
Synonyms: OPDM1
Parent terms: is a autosomal dominant disease; is a oculopharyngodistal myopathy
Evidence codes: IEA electronic annotation

Associated genes (2):
- lrp12.L (LDL receptor related protein 12 L homeolog): implicated via orthology, IEA based on LRP12 (Hsa)
- lrp12.S (LDL receptor related protein 12 S homeolog): implicated via orthology, IEA based on LRP12 (Hsa)
